# positive regulation of acrosomal vesicle exocytosis

Organism: Homo sapiens
Source: Gene Ontology annotations
Aspect: biological process
Evidence codes: IDA direct assay; IEA electronic annotation; IMP mutant phenotype; ISS sequence or structural similarity

Any process that activates or increases the frequency, rate or extent of acrosomal vesicle exocytosis.

Genes annotated directly (2):
- HYAL3 (hyaluronidase 3): involved in, ISS; IEA
- ZP3 (zona pellucida glycoprotein 3): involved in, IMP PMID:19004505; IDA PMID:19246320

Identifier: GO:2000368
Synonyms: positive regulation of acrosome exocytosis
Parent terms: is a positive regulation of calcium ion-dependent exocytosis; is a positive regulation of reproductive process; is a regulation of acrosomal vesicle exocytosis
Regulates: positively regulates acrosomal vesicle exocytosis
